Organism: Rattus norvegicus
Source: Alliance of Genome Resources disease annotations
Evidence codes: IEA electronic annotation

Associated genes (1):
- Catsper1 (cation channel, sperm associated 1): implicated via orthology, IEA based on CATSPER1 (Hsa)

Disease: spermatogenic failure 7
A spermatogenic failure that is characterized by autosomal recessive inheritance of impaired or absent sperm motility and increased incidence of morphologically abnormal sperm that has material basis in mutation in the CATSPER1 gene on chromosome 11q13.
Identifier: DOID:0070173
Synonyms: CATSPER1-related male infertility; CATSPER1-related nonsyndromic male infertility; CATSPER-related nonsyndromic male infertility; MIAR; MIM:612997; SPGF7
Parent terms: is a autosomal recessive disease; is a spermatogenic failure; is a Asthenozoospermia
